crypt of lieberkuhn
Mus musculus, Alliance of Genome Resources curated wild-type expression

Identifier: EMAPA:35266
Parent terms: part of intestine
Child terms with annotated genes: large intestine crypt of lieberkuhn (12); small intestine crypt of lieberkuhn (65)
Aspect: anatomical structure

Genes expressed here (25):
- Gfi1b (growth factor independent 1B): (TS28, immunohistochemistry) PMID:22185794; (TS28, knock-in reporter) PMID:22185794
- Lgr5 (leucine rich repeat containing G protein coupled receptor 5): (TS28, knock-in reporter) PMID:31147493
- Mki67 (antigen identified by monoclonal antibody Ki 67): (TS28, immunohistochemistry) PMID:15805422
- Hnf4a (hepatic nuclear factor 4, alpha): (TS28, immunohistochemistry) PMID:18803630
- Stc1 (stanniocalcin 1): (TS28, RNA in situ) PMID:11897801
- Hes1 (hes family bHLH transcription factor 1): (TS28, immunohistochemistry) PMID:22185794
- Slc39a5 (solute carrier family 39 (metal ion transporter), member 5): (TS27, immunohistochemistry) PMID:16682017
- Foxa1 (forkhead box A1): (TS26, immunohistochemistry) PMID:18336786
- Limk2 (LIM domain kinase 2): (TS28, immunohistochemistry) PMID:16399995
- Cracd (capping protein inhibiting regulator of actin): (TS28, RNA in situ) PMID:31234534; (TS27, RNA in situ) PMID:31234534
- Hsp90ab1 (heat shock protein 90 alpha (cytosolic), class B member 1): (TS28, immunohistochemistry) PMID:31147493
- Bcl2 (B cell leukemia/lymphoma 2): (TS28, immunohistochemistry) PMID:8030757
- Hsp90aa1 (heat shock protein 90, alpha (cytosolic), class A member 1): (TS28, immunohistochemistry) PMID:31147493
- Rtel1 (regulator of telomere elongation helicase 1): (TS28, RNA in situ) PMID:30196476
- Nr5a2 (nuclear receptor subfamily 5, group A, member 2): (TS28, RNA in situ) PMID:10559496
- Uri1 (URI1, prefoldin-like chaperone): (TS28, immunohistochemistry) PMID:31147493; (TS28, knock-in reporter) PMID:31147493
- Atoh1 (atonal bHLH transcription factor 1): (TS28, knock-in reporter) PMID:22185794
- Aurkb (aurora kinase B): (TS28, knock-in reporter) PMID:32523954
- Scpep1 (serine carboxypeptidase 1): (TS28, immunohistochemistry) PMID:16461364
- Sox9 (SRY (sex determining region Y)-box 9): (TS28, immunohistochemistry) PMID:31147493
- Emg1 (EMG1 N1-specific pseudouridine methyltransferase): (TS28, RNA in situ) PMID:20858271
- Lmo4 (LIM domain only 4): (TS28, immunohistochemistry) PMID:15805422
- Hltf (helicase-like transcription factor): (TS28, knock-in reporter) PMID:22452792
- Nusap1 (nucleolar and spindle associated protein 1): (TS28, immunohistochemistry) PMID:20807801
- Frat2 (frequently rearranged in advanced T cell lymphomas 2): (TS28, knock-in reporter) PMID:15681612

Further genes annotated to more specific terms (65):
Wdr43, Gsdmc2, Csrp2, Hes6, Pdgfra, Npm1, Rfng, Hes7, Adh1, Rnaseh2a, Stau1, Notch2, Myc, Scin, Defa1, Gsdmc, Tcf4, Gucy2c, Fzd5, Prom1, Rnaseh2c, Ripk3, Cdh1, Aspm, Arf6,
Msi1, Usp48, Hnf4g, Sis, Sinhcaf, Lrig1, Lgr4, Adamts15, Rbm19, Lfng, Mmp7, Gsdmd, Atp9a, Lgals9, Spire2, Foxa2, Notch1, Slc6a14, Cdx1, Pcdh1, Vbp1, Birc5, Slc1a4, Peg3, Jag1,
Gsdmc4, Htr2b, Rbm8a2, Ptprc, Dll4, Hes5, Rnaseh2b, Tob2, Dll1, Parp1, Cdx2, Pum1, Gsdmc3, Pcna, Magoh
